Gene list: COX7C
Species: Homo sapiens
Database: Harmonizome dataset Pathway Commons Protein-Protein Interactions
Description: cytochrome c oxidase subunit VIIc. Cytochrome c oxidase (COX), the terminal component of the mitochondrial respiratory chain, catalyzes the electron transfer from reduced cytochrome c to oxygen. This component is a heteromeric complex consisting of 3 catalytic subunits encoded by mitochondrial genes and multiple structural subunits encoded by nuclear genes. The mitochondrially-encoded subunits function in electron transfer, and the nuclear-encoded subunits may function in the regulation and assembly of the complex. This nuclear gene encodes subunit VIIc, which shares 87% and 85% amino acid sequence identity with mouse and bovine COX VIIc, respectively, and is found in all tissues. A pseudogene COX7CP1 has been found on chromosome 13. [provided by RefSeq, Jul 2008] (NCBI Entrez Gene Database, 1350)
Link: http://www.ncbi.nlm.nih.gov/gene/1350
Set type: interacting protein
Association: protein-protein associations from low-throughput or high-throughput protein-protein interaction data
Measurement: association by data aggregation

Genes (13):
COX4I1, CYCS, COX5A, UBC, COX6C, COX7A2, COX6B1, TAF1, COX5B, MDM2, HNF4A, MAX, MYC
